microRNA set: mRNA 3'-UTR binding
Species: Mus musculus
Database: miEAA, miRPathDB GO Molecular function mature

microRNAs (9):
- mmu-miR-1946a
- mmu-miR-1946b
- mmu-miR-3080-3p
- mmu-miR-3092-3p
- mmu-miR-3102-5p
- mmu-miR-3106-5p
- mmu-miR-323-5p
- mmu-miR-511-5p
- mmu-miR-532-5p
